GO term: steroid sulfotransferase activity
Species: Canis lupus familiaris
Database: Gene Ontology annotations
Description: Catalysis of the reaction: 3'-phosphoadenosine 5'-phosphosulfate + a phenolic steroid = adenosine 3',5'-bisphosphate + steroid O-sulfate.
Identifier: GO:0050294
Synonyms: steroid sulphotransferase activity
Parent terms: is a sulfotransferase activity
Aspect: molecular function
Evidence codes: IEA electronic annotation

Genes annotated directly (3):
- SULT1A1 (sulfotransferase family, cytosolic, 1A, phenol-preferring, member 1): enables, IEA
- SULT1E1 (sulfotransferase family 1E member 1): enables, IEA
- SULT2B1 (sulfotransferase family 2B member 1): enables, IEA
